Organism: Rattus norvegicus
Source: Rat Genome Database disease ontology annotations
Evidence codes: IEP expression pattern; IMP mutant phenotype; ISO sequence orthology; ISS sequence or structural similarity

Genes annotated directly (39):
- Ascc1 (activating signal cointegrator 1 complex subunit 1): ISO from CTD; ISO from OMIM; ISO from ClinVar PMID:25741868
- B3gat2 (beta-1,3-glucuronyltransferase 2): ISO PMID:26545406
- Becn1 (beclin 1): IEP PMID:22301112 | disease progression, ISO PMID:22301112
- Bmp4 (bone morphogenetic protein 4): IEP PMID:17570215; ISO PMID:17570215
- Cdh13 (cadherin 13): ISO from CTD PMID:18729198
- Cdkn1a (cyclin-dependent kinase inhibitor 1A): ISO PMID:11753681
- Cdx2 (caudal type homeo box 2): disease progression, ISO PMID:23011828
- Cthrc1 (collagen triple helix repeat containing 1): ISO from CTD; ISO from ClinVar; ISO from OMIM
- Cyp26a1 (cytochrome P450, family 26, subfamily a, polypeptide 1): ISO from CTD PMID:18059332
- Fas (Fas cell surface death receptor): severity, ISO PMID:10821489
- Foxp1 (forkhead box P1): ISO PMID:25447851
- Gast (gastrin): ISO from CTD PMID:15387324
- Gata6 (GATA binding protein 6): disease progression, ISO PMID:25445407
- Gpx3 (glutathione peroxidase 3): ISO PMID:18664505
- Gpx7 (glutathione peroxidase 7): ISO PMID:18664505
- Hgf (hepatocyte growth factor): ISO from CTD PMID:15387324
- Igfbp3 (insulin-like growth factor binding protein 3): ISO PMID:18006928
- Mcl1 (MCL1 apoptosis regulator, BCL2 family member): ISO from CTD PMID:21127259
- Mir145 (microRNA 145): ISO PMID:29906417
- Mir196a2 (microRNA 196a-2): ISO PMID:29906417
- Mir223 (microRNA 223): disease progression, ISO PMID:23757351
- Mir30a (microRNA 30a): ISO PMID:29906417
- Mki67 (marker of proliferation Ki-67): severity, ISO PMID:22147251
- Mmp1 (matrix metallopeptidase 1): ISO PMID:19321798
- Mmp12 (matrix metallopeptidase 12): ISO PMID:19321798
- Msr1 (macrophage scavenger receptor 1): ISO from CTD; ISO from OMIM; ISO from ClinVar PMID:12244320
- Muc2 (mucin 2, oligomeric mucus/gel-forming): disease progression, ISO PMID:23011828
- Nr1i2 (nuclear receptor subfamily 1, group I, member 2): ISO from CTD PMID:21977915
- Pparg (peroxisome proliferator-activated receptor gamma): ISO from CTD PMID:15387324
- Ptges (prostaglandin E synthase): IEP PMID:14684572
- Ptgs2 (prostaglandin-endoperoxide synthase 2): IMP PMID:17675820; ISO from CTD PMID:11059772 | disease progression, ISO PMID:12105834; ISO PMID:23011828
- Rela (RELA proto-oncogene, NF-kB subunit): ISO from CTD PMID:15387324
- Rprm (reprimo, TP53 dependent G2 arrest mediator homolog): ISO from CTD PMID:17121882
- Slc9a1 (solute carrier family 9 member A1): ISO from CTD PMID:21127259
- Smo (smoothened, frizzled class receptor): treatment, IMP PMID:23108119
- Sst (somatostatin): ISO from CTD PMID:17999418
- Vdr (vitamin D receptor): susceptibility, ISO PMID:25910066
- Vsig10l (V-set and immunoglobulin domain containing 10 like): ISS from MouseDO
- Zfy1 (zinc finger protein 1, Y-linked): ISO PMID:26545406

Further genes annotated to more specific terms (1):
- Rad21 (RAD21 cohesin complex component)

Disease: Barrett's esophagus
An esophageal disease characterized by a change of normal esophageal squamous epithelium to a columnar and intestinal-type epithelium.
Identifier: DOID:9206
Synonyms: Barrett's esophagus with esophagitis; Barrett's oesophagus; Barrett's Syndrome; Barrett's ulcer of esophagus; Barrett epithelium; Barrett esophagus
Parent terms: is a esophageal disease; is a Digestive System Abnormalities
Child terms with annotated genes: Mungan Syndrome (1)
